Organism: Homo sapiens
Source: miEAA, miRPathDB GO Molecular function mature

microRNAs (12):
hsa-miR-148a-3p, hsa-miR-152-3p, hsa-miR-181a-5p, hsa-miR-196a-5p, hsa-miR-203a-5p, hsa-miR-221-3p, hsa-miR-222-3p, hsa-miR-34a-5p, hsa-miR-4700-3p, hsa-miR-515-3p, hsa-miR-519e-3p, hsa-miR-582-5p

microRNA set: cyclin-dependent protein serine/threonine kinase inhibitor activity
